Organism: Homo sapiens
Source: Harmonizome
Gene-disease associations sourced from curated repositories, GWAS catalogues, animal models and the scientific literature

BRCA1, BRCA2, CBR4, PALB2, PALLD (Pancreatic Cancer; An endocrine gland cancer located_in the pancreas. (Human Disease Ontology, DOID_1793))
BCL2, HLA-DRB1, RBM45 (Focal Epithelial Hyperplasia; A viral infectious disease that results_in infection located_in mouth, has_material_basis_in human papillomavirus (types 13 or 32), has_symptom papules or nodules in the oral cavity. (Human Disease Ontology, DOID_5362))
CRP, IL33, PRL (Idiopathic Granulomatous Mastitis)
GHSR, POMC, PRL (Acth-Dependent Cushing'S Syndrome)
FAM111A, GCM2, GH1, PTH, TBCE (Congenital Hypoparathyroidism; Deficiency of parathyroid hormone with congenital onset. (Human Phenotype Ontology, HP_0008198))
PTH, PTHLH (Hepatocellular Carcinoma, Scirrhous)
NSD1 (Ganglioglioma, Intracranial)
AKT1, PROS1, PTEN (Thrombophlebitis; A phlebitis that results from a blood clot in the vessel. (Human Disease Ontology, DOID_3875))
KIT (Skin Mastocytoma)
CDKN2A (Cervix Adenomatous Polyp)
L2HGDH (L-2-Hydroxyglutaric Aciduria; An 2-hydroxyglutaric aciduria that involves damage to cerebellum affecting movement coordination resulting in problems with balance and muscle coordination (ataxia). (Human Disease Ontology, DOID_0050574))
ELP1, MPZ (Congenital Neuropathy)
CDKN2A, CRTC1, MAML2 (Mucoepidermoid Tumor)
HSPG2, MMP2, TIMP1 (Dyssegmental Dysplasia)
GLRA1 (Familial Hyperekplexia)
CD14, EGFR, STAT3 (Prurigo)
AMER1, PORCN (Osteopathia Striata; A lamellar pattern visible on radiographs and mainly localized at the metaphyses of the long tubular bones. Pathologic-anatomical studies revealed that these benign signs on x-rays are the result of a juvenile metaphyseal bone necrosis. Calcifications in the necrotic marrow lead to this lamellar or lattice-like appearance. (Human Phenotype Ontology, HP_0010740))
EVL (Portal Hypertensive Enteropathy)
PLG (Axillary Vein Thrombosis)
RPH3A (Lymphocytic Neurohypophysitis)
ACOX1, IL1A, IL1B (Peroxisomal Acyl-Coa Oxidase Deficiency; A peroxisomal disease that is characterized by hypotonia and seizures in the neonatal period and neurological regression in early infancy. (Human Disease Ontology, DOID_0050797))
BRAF (Madarosis Of Eyebrow)
MUC2, PIK3CA (Mucinous Breast Cancer)
PIP (Cystic Breast Disease)
IGFALS, SPSB3 (Acid-Labile Subunit Deficiency)
RGS2, SCN5A (Neurally Mediated Syncope)
EHMT1, GCG, GLP1R, ZGLP1 (Functional Disorder Of Intestine)
RASSF1, SMARCB1 (Lacrimal Gland Carcinoma)
IL17A, TSLP (Papulopustular Rosacea)
LMNA, NMNAT2, ZMPSTE24 (Hydrops Of Placenta)

Collection: DisGeNET Gene-Disease Associations
